Regulon: MYR2 binding targets (part 1 of 2)
Species: Arabidopsis thaliana
Database: Plant Cistrome DAP-seq (O'Malley et al. 2016)
Family: G2like
Product: Homeodomain-like superfamily protein
GEO sample: GSM1925310
Assay: DAP-seq on native, methylated leaf genomic DNA
Peaks: 17043
Target rule: peak summit from 1,000 bp upstream to 200 bp downstream of the gene start

Genes with a peak near their start (5321):
4CL8, 5PTASE11, A/N-InvB, A/N-InvC, AAP1, AAP4, AAP8, AAPT2, AAT, ABA2, ABC4, ABCA10, ABCA4, ABCA7, ABCA9, ABCB23, ABCB4, ABCC1, ABCC10, ABCC12, ABCC14, ABCC15, ABCC2, ABCC4, ABCC5,
ABCG9, ABCI10, ABCI11, ABH1, ABIL3, ACBP3, ACD11, ACD5, ACHT3, ACLA-3, ACO2, ACR1, ACR4, ACR6, ACR8, ACS7, ACS8, ACT11, ACX1, ACX6, ADF3, ADF5, ADH1, ADK, ADS1,
AFP1, AFP3, AGC2-1, AGD11, AGD15, AGD6, AGL103, AGL105, AGL15, AGL28, AGL56, AGL65, AGL71, AGL72, AGL75, AGL82, AGL83, AGL97, AGO4, AGO6, AGO9, AGP20, AGP22, AGP40, AGP41,
AGP5, AGT2, AHA10, AHBP-1B, AHG11, AHP1, AHP3, AIL7, AILP1, AIR9, AKR4C10, AL3, ALA3, ALDH10A9, ALDH11A3, ALDH3H1, ALE1, ALIS1, ALN, AMSH2, AMT1;1, AMT1;4, AMT1;5, AMT2, AMY2,
ANAC087, ANNAT8, ANT, AO4, AOX1A, AP2, APC2, APG10, APK2B, APK4, APO2, APO3, APP1, APR1, APR2, APRL7, APS1, APS2, APS3, APT2, APT4, APT5, APX1, AR192, ARA12,
ARAB-1, ARAC1, ARF11, ARF13, ARF16, ARF17, ARF3, ARF4, ARF6, ARFB1A, ARFB1B, ARI1, ARI10, ARI7, ARI8, ARLA1D, ARO2, ARO3, ARPC1A, ARPC1B, ARR15, ARR4, ASE2, ASG1, ASHH4,
ASL1, ASN3, ASP1, AT1G01073, AT1G01115, AT1G01130, AT1G01210, AT1G01230, AT1G01305, AT1G01310, AT1G01350, AT1G01390, AT1G01440, AT1G01448, AT1G01453, AT1G01490, AT1G01540, AT1G01570, AT1G01760, AT1G01770, AT1G01910, AT1G02030, AT1G02110, AT1G02150, AT1G02290,
AT1G02300, AT1G02480, AT1G02630, AT1G02710, AT1G02952, AT1G02965, AT1G03020, AT1G03022, AT1G03106, AT1G03350, AT1G03365, AT1G03570, AT1G03590, AT1G03650, AT1G03670, AT1G03687, AT1G03920, AT1G03960, AT1G04000, AT1G04090, AT1G04200, AT1G04300, AT1G04330, AT1G04780, AT1G04960,
AT1G04970, AT1G04985, AT1G05280, AT1G05291, AT1G05410, AT1G05430, AT1G05510, AT1G05520, AT1G05770, AT1G05780, AT1G05920, AT1G05950, AT1G06270, AT1G06830, AT1G06900, AT1G07040, AT1G07050, AT1G07070, AT1G07190, AT1G07300, AT1G07440, AT1G07485, AT1G07750, AT1G07885, AT1G07940,
AT1G08005, AT1G08040, AT1G08160, AT1G08165, AT1G08180, AT1G08310, AT1G08350, AT1G08360, AT1G08580, AT1G08760, AT1G08845, AT1G08900, AT1G08910, AT1G09040, AT1G09060, AT1G09150, AT1G09160, AT1G09170, AT1G09230, AT1G09245, AT1G09280, AT1G09590, AT1G09640, AT1G09660, AT1G09680,
AT1G09812, AT1G10000, AT1G10020, AT1G10090, AT1G10120, AT1G10350, AT1G10400, AT1G10440, AT1G10455, AT1G10586, AT1G10588, AT1G10650, AT1G10652, AT1G10720, AT1G11330, AT1G11480, AT1G11490, AT1G11500, AT1G11700, AT1G11710, AT1G11765, AT1G12030, AT1G12064, AT1G12290, AT1G12310,
AT1G12411, AT1G12450, AT1G12470, AT1G12490, AT1G12630, AT1G12672, AT1G12800, AT1G12805, AT1G12810, AT1G12870, AT1G12938, AT1G13195, AT1G13200, AT1G13448, AT1G13570, AT1G13605, AT1G13680, AT1G13755, AT1G13810, AT1G13820, AT1G13880, AT1G13920, AT1G14070, AT1G14210, AT1G14270,
AT1G14330, AT1G14600, AT1G14640, AT1G14710, AT1G14730, AT1G14930, AT1G15030, AT1G15120, AT1G15230, AT1G15240, AT1G15330, AT1G15385, AT1G15450, AT1G15757, AT1G15790, AT1G15885, AT1G16020, AT1G16025, AT1G16445, AT1G16480, AT1G16705, AT1G16760, AT1G16825, AT1G16870, AT1G16930,
AT1G17147, AT1G17150, AT1G17160, AT1G17285, AT1G17340, AT1G17450, AT1G17500, AT1G17615, AT1G17660, AT1G17670, AT1G17680, AT1G17780, AT1G17790, AT1G17860, AT1G17930, AT1G17940, AT1G18170, AT1G18210, AT1G18382, AT1G18410, AT1G18420, AT1G18486, AT1G18490, AT1G18550, AT1G18770,
AT1G18773, AT1G18820, AT1G18871, AT1G19000, AT1G19040, AT1G19060, AT1G19070, AT1G19200, AT1G19210, AT1G19290, AT1G19373, AT1G19376, AT1G19460, AT1G19660, AT1G19690, AT1G19715, AT1G19750, AT1G19960, AT1G20040, AT1G20070, AT1G20135, AT1G20460, AT1G20490, AT1G20540, AT1G20570,
AT1G20640, AT1G20670, AT1G20680, AT1G20735, AT1G20790, AT1G20800, AT1G20810, AT1G20820, AT1G20940, AT1G21010, AT1G21070, AT1G21080, AT1G21327, AT1G21380, AT1G21395, AT1G21500, AT1G21540, AT1G21590, AT1G21670, AT1G21790, AT1G21835, AT1G22100, AT1G22160, AT1G22200, AT1G22230,
AT1G22403, AT1G22440, AT1G22460, AT1G22470, AT1G22510, AT1G22520, AT1G22600, AT1G22610, AT1G22630, AT1G22850, AT1G23030, AT1G23110, AT1G23120, AT1G23130, AT1G23140, AT1G23160, AT1G23180, AT1G23270, AT1G23350, AT1G23410, AT1G23460, AT1G23520, AT1G23530, AT1G23570, AT1G23590,
AT1G23610, AT1G23650, AT1G23660, AT1G23670, AT1G23690, AT1G23770, AT1G23830, AT1G23940, AT1G24256, AT1G24320, AT1G24420, AT1G24430, AT1G24440, AT1G24575, AT1G25300, AT1G25460, AT1G25550, AT1G26200, AT1G26400, AT1G26470, AT1G26580, AT1G26640, AT1G26650, AT1G26762, AT1G26771,
AT1G26773, AT1G26916, AT1G26976, AT1G27030, AT1G27070, AT1G27090, AT1G27180, AT1G27190, AT1G27270, AT1G27350, AT1G27480, AT1G27530, AT1G27550, AT1G27660, AT1G27690, AT1G27695, AT1G27860, AT1G28040, AT1G28060, AT1G28135, AT1G28240, AT1G28310, AT1G28390, AT1G28500, AT1G28530,
AT1G28590, AT1G28640, AT1G28660, AT1G28690, AT1G29120, AT1G29140, AT1G29180, AT1G29195, AT1G29200, AT1G29210, AT1G29490, AT1G29520, AT1G29710, AT1G29830, AT1G30016, AT1G30070, AT1G30090, AT1G30250, AT1G30290, AT1G30300, AT1G30455, AT1G30470, AT1G30550, AT1G30800, AT1G30880,
AT1G30910, AT1G31300, AT1G31335, AT1G31490, AT1G31670, AT1G31790, AT1G31910, AT1G31950, AT1G32010, AT1G32020, AT1G32280, AT1G32360, AT1G32375, AT1G32610, AT1G32620, AT1G32740, AT1G32780, AT1G32810, AT1G32930, AT1G32950, AT1G33010, AT1G33020, AT1G33055, AT1G33110, AT1G33340,
AT1G33415, AT1G33475, AT1G33710, AT1G33750, AT1G33780, AT1G33830, AT1G33850, AT1G33900, AT1G33910, AT1G33940, AT1G33970, AT1G34041, AT1G34042, AT1G34050, AT1G34060, AT1G34070, AT1G34200, AT1G34392, AT1G34480, AT1G34630, AT1G34770, AT1G35320, AT1G35400, AT1G35410, AT1G35780,
AT1G36070, AT1G36095, AT1G37020, AT1G41920, AT1G43330, AT1G43630, AT1G44414, AT1G44608, AT1G44760, AT1G44780, AT1G44830, AT1G45165, AT1G45248, AT1G46696, AT1G46840, AT1G47278, AT1G47395, AT1G47400, AT1G47570, AT1G47740, AT1G47970, AT1G48090, AT1G48230, AT1G48325, AT1G48390,
AT1G48560, AT1G48570, AT1G48580, AT1G48650, AT1G48780, AT1G48820, AT1G48912, AT1G48950, AT1G49015, AT1G49220, AT1G49230, AT1G49330, AT1G49380, AT1G49475, AT1G49520, AT1G49560, AT1G49700, AT1G49730, AT1G49800, AT1G49975, AT1G50000, AT1G50100, AT1G50110, AT1G50140, AT1G50603,
AT1G50659, AT1G50880, AT1G51040, AT1G51055, AT1G51080, AT1G51090, AT1G51340, AT1G51380, AT1G51440, AT1G51610, AT1G51805, AT1G52070, AT1G52110, AT1G52130, AT1G52330, AT1G52343, AT1G52347, AT1G52430, AT1G52460, AT1G52470, AT1G52695, AT1G52790, AT1G52800, AT1G52860, AT1G52870,
AT1G52930, AT1G53163, AT1G53210, AT1G53350, AT1G53400, AT1G53410, AT1G53420, AT1G53460, AT1G53610, AT1G53620, AT1G53690, AT1G53770, AT1G53815, AT1G53820, AT1G53980, AT1G54020, AT1G54215, AT1G54320, AT1G54410, AT1G54420, AT1G54530, AT1G54575, AT1G54650, AT1G54840, AT1G54880,
AT1G54890, AT1G54920, AT1G54980, AT1G55160, AT1G55200, AT1G55220, AT1G55360, AT1G55450, AT1G55460, AT1G55615, AT1G55630, AT1G55660, AT1G55690, AT1G55700, AT1G55750, AT1G55760, AT1G55770, AT1G55840, AT1G55928, AT1G56020, AT1G56080, AT1G56085, AT1G56350, AT1G56418, AT1G56420,
AT1G56630, AT1G56660, AT1G56670, AT1G56690, AT1G57565, AT1G57610, AT1G57613, AT1G57660, AT1G57670, AT1G57690, AT1G57710, AT1G57720, AT1G57790, AT1G58007, AT1G58025, AT1G58037, AT1G58050, AT1G58055, AT1G58170, AT1G58235, AT1G58280, AT1G59675, AT1G59725, AT1G59740, AT1G59833,
AT1G59880, AT1G60070, AT1G60095, AT1G60340, AT1G60360, AT1G60370, AT1G60590, AT1G60720, AT1G60750, AT1G60783, AT1G61095, AT1G61165, AT1G61180, AT1G61240, AT1G61270, AT1G61400, AT1G61410, AT1G61415, AT1G61420, AT1G61540, AT1G61550, AT1G61700, AT1G61710, AT1G61730, AT1G61770,
AT1G61780, AT1G61790, AT1G61860, AT1G61930, AT1G62050, AT1G62181, AT1G62250, AT1G62301, AT1G62350, AT1G62410, AT1G62421, AT1G62510, AT1G63070, AT1G63100, AT1G63230, AT1G63280, AT1G63480, AT1G63660, AT1G63830, AT1G64100, AT1G64140, AT1G64142, AT1G64290, AT1G64295, AT1G64360,
AT1G64370, AT1G64470, AT1G64530, AT1G64540, AT1G64583, AT1G64590, AT1G64620, AT1G64700, AT1G64830, AT1G64840, AT1G64910, AT1G65030, AT1G65130, AT1G65230, AT1G65295, AT1G65342, AT1G65352, AT1G65370, AT1G65483, AT1G65484, AT1G65720, AT1G65900, AT1G65950, AT1G66060, AT1G66190,
AT1G66210, AT1G66250, AT1G66300, AT1G66310, AT1G66475, AT1G66500, AT1G66810, AT1G66820, AT1G66900, AT1G67150, AT1G67238, AT1G67340, AT1G67455, AT1G67460, AT1G67470, AT1G67530, AT1G67540, AT1G67600, AT1G67620, AT1G67670, AT1G67780, AT1G67820, AT1G67855, AT1G67860, AT1G67865,
AT1G67870, AT1G67890, AT1G67930, AT1G67950, AT1G68030, AT1G68040, AT1G68160, AT1G68180, AT1G68230, AT1G68238, AT1G68260, AT1G68300, AT1G68330, AT1G68400, AT1G68410, AT1G68420, AT1G68430, AT1G68440, AT1G68650, AT1G68670, AT1G68680, AT1G68700, AT1G68820, AT1G68930, AT1G69160,
AT1G69170, AT1G69280, AT1G69290, AT1G69330, AT1G69340, AT1G69420, AT1G69510, AT1G69526, AT1G69572, AT1G69610, AT1G69660, AT1G69710, AT1G69730, AT1G69825, AT1G69828, AT1G69860, AT1G70030, AT1G70080, AT1G70209, AT1G70280, AT1G70350, AT1G70360, AT1G70430, AT1G70470, AT1G70505,
AT1G70518, AT1G70550, AT1G70640, AT1G70900, AT1G70944, AT1G70949, AT1G70950, AT1G70990, AT1G71000, AT1G71060, AT1G71370, AT1G71410, AT1G71450, AT1G71520, AT1G71695, AT1G71730, AT1G71740, AT1G71850, AT1G72020, AT1G72030, AT1G72100, AT1G72250, AT1G72350, AT1G72460, AT1G72480,
AT1G72490, AT1G72510, AT1G72580, AT1G72590, AT1G72600, AT1G72620, AT1G72890, AT1G72950, AT1G72960, AT1G73040, AT1G73325, AT1G73400, AT1G73440, AT1G73460, AT1G73580, AT1G73600, AT1G73602, AT1G73630, AT1G73650, AT1G73970, AT1G73980, AT1G74120, AT1G74130, AT1G74205, AT1G74220,
AT1G74250, AT1G74330, AT1G74400, AT1G74453, AT1G74456, AT1G74510, AT1G74730, AT1G74929, AT1G75140, AT1G75150, AT1G75160, AT1G75180, AT1G75200, AT1G75210, AT1G75260, AT1G75295, AT1G75360, AT1G75388, AT1G75530, AT1G75620, AT1G75810, AT1G76120, AT1G76185, AT1G76230, AT1G76270,
AT1G76280, AT1G76290, AT1G76350, AT1G76370, AT1G76550, AT1G76620, AT1G76640, AT1G76670, AT1G76878, AT1G76965, AT1G77138, AT1G77160, AT1G77400, AT1G77570, AT1G77620, AT1G77815, AT1G77855, AT1G77910, AT1G77930, AT1G78020, AT1G78140, AT1G78150, AT1G78265, AT1G78400, AT1G78420,
AT1G78476, AT1G78720, AT1G78780, AT1G78800, AT1G78922, AT1G78990, AT1G78995, AT1G79020, AT1G79030, AT1G79060, AT1G79130, AT1G79190, AT1G79290, AT1G79300, AT1G79480, AT1G79510, AT1G79720, AT1G80120, AT1G80130, AT1G80140, AT1G80280, AT1G80320, AT1G80500, AT1G80520, AT1G80540,
AT1G80810, AT1G80850, AT1G80880, AT1G80930, AT1G80940, AT1G80950, AT2G01023, AT2G01100, AT2G01160, AT2G01275, AT2G01422, AT2G01600, AT2G01610, AT2G01680, AT2G02060, AT2G02148, AT2G02640, AT2G03010, AT2G03020, AT2G03180, AT2G03490, AT2G03500, AT2G03505, AT2G03740, AT2G03821,
AT2G03930, AT2G04039, AT2G04045, AT2G04305, AT2G04900, AT2G05400, AT2G05420, AT2G05540, AT2G05590, AT2G05632, AT2G05760, AT2G05812, AT2G06095, AT2G06500, AT2G07120, AT2G07290, AT2G07362, AT2G09795, AT2G11271, AT2G11462, AT2G11852, AT2G12400, AT2G12646, AT2G12977, AT2G13295,
AT2G14290, AT2G14800, AT2G14810, AT2G14830, AT2G14860, AT2G15110, AT2G15280, AT2G15320, AT2G15340, AT2G15360, AT2G15560, AT2G15690, AT2G15710, AT2G16016, AT2G16030, AT2G16040, AT2G16050, AT2G16250, AT2G16340, AT2G16360, AT2G16595, AT2G17020, AT2G17030, AT2G17060, AT2G17080,
AT2G17140, AT2G17150, AT2G17160, AT2G17170, AT2G17280, AT2G17300, AT2G17320, AT2G17360, AT2G17630, AT2G17650, AT2G17660, AT2G17710, AT2G17723, AT2G17785, AT2G17830, AT2G18193, AT2G18196, AT2G18240, AT2G18245, AT2G18270, AT2G18330, AT2G18370, AT2G18590, AT2G18670, AT2G18850,
AT2G19010, AT2G19270, AT2G19280, AT2G19350, AT2G19380, AT2G19400, AT2G19572, AT2G19582, AT2G19680, AT2G19700, AT2G19730, AT2G19880, AT2G19960, AT2G20050, AT2G20070, AT2G20080, AT2G20100, AT2G20110, AT2G20210, AT2G20280, AT2G20320, AT2G20400, AT2G20480, AT2G20495, AT2G20500,
AT2G20562, AT2G20590, AT2G20635, AT2G20721, AT2G20722, AT2G20723, AT2G20740, AT2G20784, AT2G20805, AT2G20835, AT2G21110, AT2G21230, AT2G21250, AT2G21260, AT2G21465, AT2G21550, AT2G21920, AT2G21930, AT2G22030, AT2G22060, AT2G22088, AT2G22100, AT2G22110, AT2G22120, AT2G22145,
AT2G22370, AT2G22380, AT2G22400, AT2G22460, AT2G22482, AT2G22590, AT2G22620, AT2G22720, AT2G22730, AT2G22750, AT2G22795, AT2G23060, AT2G23090, AT2G23118, AT2G23142, AT2G23171, AT2G23300, AT2G23321, AT2G23390, AT2G23530, AT2G23650, AT2G23790, AT2G23834, AT2G23840, AT2G23950,
AT2G24020, AT2G24040, AT2G24140, AT2G24205, AT2G24250, AT2G24370, AT2G24380, AT2G24390, AT2G24395, AT2G24550, AT2G24580, AT2G24600, AT2G24650, AT2G24696, AT2G24700, AT2G24830, AT2G24834, AT2G25130, AT2G25220, AT2G25370, AT2G25500, AT2G25510, AT2G25560, AT2G25590, AT2G25625,
AT2G25770, AT2G25910, AT2G26210, AT2G26267, AT2G26270, AT2G26370, AT2G26380, AT2G26690, AT2G26860, AT2G27080, AT2G27140, AT2G27160, AT2G27260, AT2G27315, AT2G27402, AT2G27430, AT2G27460, AT2G27480, AT2G27500, AT2G27505, AT2G27580, AT2G27630, AT2G27980, AT2G28080, AT2G28140,
AT2G28330, AT2G28400, AT2G28430, AT2G28440, AT2G28450, AT2G28460, AT2G28580, AT2G28620, AT2G28770, AT2G28780, AT2G28810, AT2G29020, AT2G29040, AT2G29060, AT2G29150, AT2G29360, AT2G29452, AT2G29500, AT2G29510, AT2G29520, AT2G29605, AT2G29679, AT2G29770, AT2G29810, AT2G29820,
AT2G29830, AT2G29880, AT2G29970, AT2G30000, AT2G30120, AT2G30350, AT2G30460, AT2G30530, AT2G30540, AT2G30600, AT2G30730, AT2G30766, AT2G30840, AT2G30890, AT2G30990, AT2G31040, AT2G31050, AT2G31090, AT2G31271, AT2G31432, AT2G31490, AT2G31790, AT2G31902, AT2G31920, AT2G31940,
AT2G31945, AT2G32050, AT2G32140, AT2G32190, AT2G32210, AT2G32350, AT2G32470, AT2G32500, AT2G32580, AT2G32750, AT2G32760, AT2G32788, AT2G32850, AT2G32880, AT2G32885, AT2G32970, AT2G33000, AT2G33006, AT2G33010, AT2G33051, AT2G33090, AT2G33160, AT2G33170, AT2G33250, AT2G33255,
AT2G33260, AT2G33400, AT2G33410, AT2G33550, AT2G33710, AT2G33730, AT2G33760, AT2G33815, AT2G34123, AT2G34140, AT2G34380, AT2G34400, AT2G34530, AT2G34540, AT2G34590, AT2G34740, AT2G34810, AT2G34930, AT2G35070, AT2G35140, AT2G35310, AT2G35382, AT2G35384, AT2G35470, AT2G35480,
AT2G35580, AT2G35612, AT2G35744, AT2G35747, AT2G35750, AT2G35765, AT2G35810, AT2G35840, AT2G35859, AT2G36140, AT2G36145, AT2G36220, AT2G36261, AT2G36300, AT2G36330, AT2G36500, AT2G36571, AT2G36580, AT2G36632, AT2G36690, AT2G36700, AT2G36950, AT2G36970, AT2G37050, AT2G37070,
AT2G37240, AT2G37400, AT2G37420, AT2G37470, AT2G37510, AT2G37530, AT2G37700, AT2G37730, AT2G37780, AT2G37840, AT2G37880, AT2G37980, AT2G38180, AT2G38365, AT2G38410, AT2G38420, AT2G38480, AT2G38640, AT2G38646, AT2G38660, AT2G38710, AT2G38740, AT2G38780, AT2G38820, AT2G39100,
AT2G39130, AT2G39490, AT2G39500, AT2G39640, AT2G39650, AT2G39790, AT2G39851, AT2G40081, AT2G40095, AT2G40120, AT2G40205, AT2G40230, AT2G40240, AT2G40270, AT2G40350, AT2G40390, AT2G40400, AT2G40500, AT2G40590, AT2G40650, AT2G40660, AT2G40710, AT2G40860, AT2G40925, AT2G41050,
AT2G41060, AT2G41190, AT2G41200, AT2G41225, AT2G41231, AT2G41330, AT2G41360, AT2G41380, AT2G41475, AT2G41480, AT2G41550, AT2G41620, AT2G41640, AT2G41710, AT2G41790, AT2G41820, AT2G41870, AT2G41905, AT2G41910, AT2G41920, AT2G41945, AT2G42150, AT2G42340, AT2G42388, AT2G42390,
AT2G42520, AT2G42550, AT2G42650, AT2G42885, AT2G42920, AT2G42960, AT2G42980, AT2G43110, AT2G43140, AT2G43180, AT2G43230, AT2G43250, AT2G43255, AT2G43261, AT2G43300, AT2G43310, AT2G43371, AT2G43420, AT2G43450, AT2G43460, AT2G43500, AT2G43530, AT2G43600, AT2G43730, AT2G43780,
AT2G43850, AT2G43860, AT2G43990, AT2G44000, AT2G44010, AT2G44130, AT2G44210, AT2G44230, AT2G44280, AT2G44320, AT2G44340, AT2G44510, AT2G44578, AT2G44580, AT2G44630, AT2G44640, AT2G44670, AT2G44700, AT2G44770, AT2G44798, AT2G45126, AT2G45250, AT2G45434, AT2G45500, AT2G45540,
AT2G45610, AT2G45700, AT2G45710, AT2G46040, AT2G46050, AT2G46060, AT2G46100, AT2G46120, AT2G46140, AT2G46160, AT2G46170, AT2G46190, AT2G46200, AT2G46490, AT2G46494, AT2G46495, AT2G46550, AT2G46787, AT2G46915, AT2G46940, AT2G47530, AT2G47710, AT2G47720, AT2G47870, AT2G47880,
AT2G47960, AT2G48000, AT3G01010, AT3G01060, AT3G01130, AT3G01142, AT3G01170, AT3G01230, AT3G01240, AT3G01260, AT3G01270, AT3G01311, AT3G01313, AT3G01327, AT3G01360, AT3G01570, AT3G01572, AT3G01580, AT3G01710, AT3G01750, AT3G01790, AT3G01810, AT3G01960, AT3G01980, AT3G02080,
AT3G02120, AT3G02250, AT3G02315, AT3G02320, AT3G02468, AT3G02510, AT3G02650, AT3G02700, AT3G02832, AT3G02880, AT3G02910, AT3G02930, AT3G03070, AT3G03080, AT3G03170, AT3G03210, AT3G03240, AT3G03270, AT3G03456, AT3G03570, AT3G03580, AT3G03680, AT3G03770, AT3G03773, AT3G03790,
AT3G03826, AT3G03890, AT3G03990, AT3G04040, AT3G04050, AT3G04210, AT3G04390, AT3G04440, AT3G04480, AT3G04485, AT3G04500, AT3G04525, AT3G04640, AT3G04650, AT3G04760, AT3G04855, AT3G04930, AT3G05060, AT3G05170, AT3G05220, AT3G05280, AT3G05320, AT3G05327, AT3G05425, AT3G05430,
AT3G05470, AT3G05500, AT3G05540, AT3G05600, AT3G05685, AT3G05725, AT3G05755, AT3G05932, AT3G05935, AT3G05936, AT3G06019, AT3G06090, AT3G06150, AT3G06200, AT3G06330, AT3G06335, AT3G06435, AT3G06620, AT3G06760, AT3G06840, AT3G07010, AT3G07025, AT3G07090, AT3G07150, AT3G07180,
AT3G07250, AT3G07260, AT3G07310, AT3G07340, AT3G07350, AT3G07480, AT3G07690, AT3G07710, AT3G07720, AT3G07790, AT3G07920, AT3G07930, AT3G08570, AT3G08680, AT3G08750, AT3G08890, AT3G08990, AT3G09030, AT3G09032, AT3G09035, AT3G09040, AT3G09050, AT3G09120, AT3G09130, AT3G09340,
AT3G09360, AT3G09480, AT3G09500, AT3G09510, AT3G09570, AT3G09580, AT3G09585, AT3G09590, AT3G09595, AT3G09863, AT3G09975, AT3G09980, AT3G10015, AT3G10116, AT3G10195, AT3G10200, AT3G10210, AT3G10320, AT3G10415, AT3G10440, AT3G10460, AT3G10580, AT3G10860, AT3G10910, AT3G10912,
AT3G10986, AT3G11150, AT3G11165, AT3G11230, AT3G11280, AT3G11285, AT3G11310, AT3G11320, AT3G11470, AT3G11490, AT3G11690, AT3G11770, AT3G11780, AT3G12020, AT3G12100, AT3G12180, AT3G12290, AT3G12345, AT3G12350, AT3G12730, AT3G12775, AT3G12850, AT3G12860, AT3G12880, AT3G12977,
AT3G13030, AT3G13120, AT3G13150, AT3G13160, AT3G13223, AT3G13224, AT3G13277, AT3G13310, AT3G13600, AT3G13700, AT3G13820, AT3G13898, AT3G13930, AT3G13950, AT3G14067, AT3G14170, AT3G14172, AT3G14205, AT3G14260, AT3G14280, AT3G14320, AT3G14330, AT3G14340, AT3G14390, AT3G14670,
AT3G14700, AT3G14710, AT3G14730, AT3G14780, AT3G14870, AT3G14910, AT3G15040, AT3G15070, AT3G15080, AT3G15090, AT3G15115, AT3G15260, AT3G15300, AT3G15350, AT3G15358, AT3G15395, AT3G15420, AT3G15430, AT3G15490, AT3G15578, AT3G15630, AT3G15640, AT3G15650, AT3G15690, AT3G15710,
AT3G15740, AT3G15770, AT3G15780, AT3G15800, AT3G15909, AT3G15930, AT3G15970, AT3G16190, AT3G16200, AT3G16370, AT3G16510, AT3G16560, AT3G16712, AT3G16740, AT3G16780, AT3G16800, AT3G16840, AT3G16930, AT3G16990, AT3G17152, AT3G17155, AT3G17230, AT3G17370, AT3G17380, AT3G17410,
AT3G17460, AT3G17540, AT3G17670, AT3G17712, AT3G17998, AT3G18215, AT3G18291, AT3G18295, AT3G18300, AT3G18560, AT3G18600, AT3G18870, AT3G18880, AT3G19000, AT3G19030, AT3G19035, AT3G19184, AT3G19230, AT3G19240, AT3G19300, AT3G19310, AT3G19550, AT3G19780, AT3G19800, AT3G19850,
AT3G19910, AT3G19970, AT3G20280, AT3G20300, AT3G20362, AT3G20365, AT3G20380, AT3G20490, AT3G20530, AT3G20620, AT3G20900, AT3G20978, AT3G20980, AT3G21000, AT3G21295, AT3G21360, AT3G21371, AT3G21390, AT3G21400, AT3G21470, AT3G21600, AT3G21620, AT3G21710, AT3G21790, AT3G21910,
AT3G22030, AT3G22040, AT3G22050, AT3G22142, AT3G22210, AT3G22250, AT3G22350, AT3G22421, AT3G22570, AT3G22580, AT3G22670, AT3G22750, AT3G22845, AT3G22850, AT3G22961, AT3G22968, AT3G22970, AT3G22980, AT3G23170, AT3G23245, AT3G23255, AT3G23370, AT3G23390, AT3G23600, AT3G23620,
AT3G23700, AT3G23870, AT3G23900, AT3G23950, AT3G24000, AT3G24040, AT3G24180, AT3G24230, AT3G24510, AT3G24517, AT3G24530, AT3G24640, AT3G24710, AT3G24715, AT3G24730, AT3G24820, AT3G24830, AT3G24929, AT3G25011, AT3G25013, AT3G25030, AT3G25120, AT3G25130, AT3G25233, AT3G25240,
AT3G25400, AT3G25480, AT3G25570, AT3G25572, AT3G25573, AT3G25720, AT3G25750, AT3G25790, AT3G25855, AT3G25880, AT3G25910, AT3G25930, AT3G25940, AT3G26010, AT3G26350, AT3G26370, AT3G26430, AT3G26510, AT3G26511, AT3G26612, AT3G26630, AT3G26700, AT3G26730, AT3G26750, AT3G26760,
AT3G27100, AT3G27140, AT3G27150, AT3G27220, AT3G27390, AT3G27550, AT3G27555, AT3G27570, AT3G27600, AT3G27770, AT3G27860, AT3G27900, AT3G27910, AT3G27968, AT3G27970, AT3G28155, AT3G28190, AT3G28430, AT3G28460, AT3G28570, AT3G28620, AT3G28690, AT3G28710, AT3G28870, AT3G28956,
AT3G28958, AT3G29034, AT3G29130, AT3G29270, AT3G29375, AT3G29431, AT3G29680, AT3G29830, AT3G30160, AT3G30320, AT3G30430, AT3G30730, AT3G30820, AT3G30841, AT3G31051, AT3G32940, AT3G32960, AT3G42148, AT3G42150, AT3G43110, AT3G43230, AT3G43250, AT3G43432, AT3G43580, AT3G43623,
AT3G43890, AT3G44006, AT3G44090, AT3G44160, AT3G44220, AT3G44261, AT3G44510, AT3G44755, AT3G44810, AT3G44820, AT3G44830, AT3G45090, AT3G45180, AT3G45210, AT3G45242, AT3G45245, AT3G45285, AT3G45440, AT3G45540, AT3G45555, AT3G45620, AT3G45638, AT3G45660, AT3G45673, AT3G45700,
AT3G45710, AT3G45851, AT3G45900, AT3G45950, AT3G45955, AT3G46020, AT3G46070, AT3G46340, AT3G46540, AT3G46600, AT3G46750, AT3G46840, AT3G46850, AT3G46920, AT3G46930, AT3G46950, AT3G46990, AT3G47070, AT3G47120, AT3G47130, AT3G47170, AT3G47200, AT3G47210, AT3G47830, AT3G48030,
AT3G48060, AT3G48275, AT3G48570, AT3G48710, AT3G48800, AT3G48810, AT3G48980, AT3G49020, AT3G49060, AT3G49080, AT3G49100, AT3G49200, AT3G49307, AT3G49320, AT3G49330, AT3G49480, AT3G49510, AT3G49540, AT3G49550, AT3G49551, AT3G49725, AT3G49740, AT3G49744, AT3G49790, AT3G49796,
AT3G49900, AT3G49960, AT3G50020, AT3G50170, AT3G50210, AT3G50270, AT3G50320, AT3G50340, AT3G50373, AT3G50505, AT3G50520, AT3G50550, AT3G50620, AT3G50640, AT3G50780, AT3G50825, AT3G50845, AT3G50860, AT3G50910, AT3G51050, AT3G51075, AT3G51120, AT3G51220, AT3G51280, AT3G51510,
AT3G51530, AT3G51540, AT3G51632, AT3G51642, AT3G51644, AT3G51650, AT3G51930, AT3G51980, AT3G52030, AT3G52060, AT3G52070, AT3G52240, AT3G52330, AT3G52350, AT3G52390, AT3G52440, AT3G52530, AT3G52535, AT3G52565, AT3G52570, AT3G52620, AT3G52730, AT3G52760, AT3G52765, AT3G52870,
AT3G52920, AT3G53010, AT3G53065, AT3G53310, AT3G53380, AT3G53400, AT3G53402, AT3G53470, AT3G53560, AT3G53580, AT3G53611, AT3G53630, AT3G53740, AT3G53810, AT3G53830, AT3G53840, AT3G53890, AT3G53960, AT3G53965, AT3G54150, AT3G54160, AT3G54440, AT3G54450, AT3G54470, AT3G54625,
AT3G54800, AT3G54880, AT3G54930, AT3G55070, AT3G55350, AT3G55550, AT3G55566, AT3G55677, AT3G55700, AT3G55710, AT3G55760, AT3G55795, AT3G55840, AT3G55860, AT3G55870, AT3G56130, AT3G56160, AT3G56230, AT3G56250, AT3G56260, AT3G56310, AT3G56420, AT3G56480, AT3G56590, AT3G56760,
AT3G56830, AT3G56880, AT3G56920, AT3G56930, AT3G57060, AT3G57062, AT3G57120, AT3G57157, AT3G57160, AT3G57630, AT3G57680, AT3G57970, AT3G57980, AT3G58110, AT3G58130, AT3G58180, AT3G58193, AT3G58196, AT3G58220, AT3G58230, AT3G58240, AT3G58290, AT3G58300, AT3G58320, AT3G58330,
AT3G58410, AT3G58520, AT3G58600, AT3G58720, AT3G58795, AT3G58900, AT3G58920, AT3G58980, AT3G59120, AT3G59150, AT3G59160, AT3G59170, AT3G59180, AT3G59190, AT3G59210, AT3G59290, AT3G59320, AT3G59500, AT3G59590, AT3G59890, AT3G59910, AT3G59950, AT3G60070, AT3G60080, AT3G60260,
AT3G60320, AT3G60410, AT3G60490, AT3G60540, AT3G60690, AT3G60910, AT3G60980, AT3G61118, AT3G61290, AT3G61340, AT3G61360, AT3G61389, AT3G61410, AT3G61678, AT3G61680, AT3G61690, AT3G61790, AT3G61800, AT3G61810, AT3G61962, AT3G62010, AT3G62080, AT3G62110, AT3G62200, AT3G62380,
AT3G62400, AT3G62422, AT3G62580, AT3G62630, AT3G62650, AT3G62850, AT3G62930, AT3G62940, AT3G62960, AT3G62970, AT3G63040, AT3G63050, AT3G63220, AT3G63230, AT3G63320, AT4G00070, AT4G00124, AT4G00234, AT4G00305, AT4G00320, AT4G00390, AT4G00500, AT4G00520, AT4G00525, AT4G00590,
AT4G00670, AT4G00755, AT4G00840, AT4G00872, AT4G00880, AT4G00905, AT4G00940, AT4G00990, AT4G01023, AT4G01040, AT4G01170, AT4G01210, AT4G01328, AT4G01330, AT4G01355, AT4G01390, AT4G01865, AT4G01883, AT4G02055, AT4G02180, AT4G02200, AT4G02210, AT4G02220, AT4G02580, AT4G02610,
AT4G02820, AT4G02840, AT4G03000, AT4G03040, AT4G03115, AT4G03120, AT4G03220, AT4G03230, AT4G03250, AT4G03260, AT4G03380, AT4G03450, AT4G03505, AT4G03570, AT4G03600, AT4G03610, AT4G04360, AT4G04790, AT4G04972, AT4G05091, AT4G05170, AT4G05270, AT4G05310, AT4G05430, AT4G05590,
AT4G06688, AT4G07408, AT4G07675, AT4G07950, AT4G07965, AT4G08230, AT4G08460, AT4G08485, AT4G08520, AT4G08540, AT4G08670, AT4G08874, AT4G08875, AT4G08960, AT4G09012, AT4G09120, AT4G09190, AT4G09340, AT4G09490, AT4G09520, AT4G09560, AT4G09649, AT4G09830, AT4G09940, AT4G09950,
AT4G10010, AT4G10070, AT4G10150, AT4G10400, AT4G10465, AT4G10507, AT4G10613, AT4G10720, AT4G10730, AT4G10740, AT4G10815, AT4G10820, AT4G10955, AT4G11190, AT4G11355, AT4G11550, AT4G11560, AT4G11570, AT4G11750, AT4G11860, AT4G11985, AT4G11990, AT4G12065, AT4G12070, AT4G12140,
AT4G12580, AT4G12590, AT4G12680, AT4G12700, AT4G12710, AT4G12917, AT4G13030, AT4G13060, AT4G13110, AT4G13190, AT4G13210, AT4G13220, AT4G13230, AT4G13370, AT4G13500, AT4G13505, AT4G13575, AT4G13580, AT4G13615, AT4G13730, AT4G13780, AT4G13840, AT4G13860, AT4G13885, AT4G13955,
AT4G13968, AT4G13992, AT4G14060, AT4G14170, AT4G14190, AT4G14200, AT4G14251, AT4G14260, AT4G14270, AT4G14276, AT4G14290, AT4G14300, AT4G14305, AT4G14368, AT4G14385, AT4G14390, AT4G14490, AT4G14500, AT4G14530, AT4G14920, AT4G14990, AT4G15020, AT4G15053, AT4G15160, AT4G15390,
AT4G15470, AT4G15563, AT4G15640, AT4G15650, AT4G15660, AT4G15670, AT4G15680, AT4G15690, AT4G15700, AT4G15715, AT4G15720, AT4G15730, AT4G15810, AT4G15820, AT4G15953, AT4G15990, AT4G16000, AT4G16030, AT4G16150, AT4G16230, AT4G16270, AT4G16380, AT4G16470, AT4G16475, AT4G16540
